Gene list: Congenital hypothyroidism
Species: Homo sapiens
Database: Enrichr library Rare Diseases AutoRIF Gene Lists
Set type: genes associated with a disease
Resource: https://amp.pharm.mssm.edu/geneshot/

Genes (104):
- ABO (ABO, alpha 1-3-N-acetylgalactosaminyltransferase and alpha 1-3-galactosyltransferase)
- ABR (ABR activator of RhoGEF and GTPase)
- ACE (angiotensin I converting enzyme)
- ADM (adrenomedullin)
- AFP (alpha fetoprotein)
- AGA (aspartylglucosaminidase)
- ARC (activity regulated cytoskeleton associated protein)
- BAD (BCL2 associated agonist of cell death)
- BAX (BCL2 associated X, apoptosis regulator)
- BCR (BCR activator of RhoGEF and GTPase)
- BDNF (brain derived neurotrophic factor)
- BRAF (B-Raf proto-oncogene, serine/threonine kinase)
- CA1 (carbonic anhydrase 1)
- CA2 (carbonic anhydrase 2)
- CAD (carbamoyl-phosphate synthetase 2, aspartate transcarbamylase, and dihydroorotase)
- CASP3 (caspase 3)
- CD4 (CD4 molecule)
- CFP (complement factor properdin)
- CFTR (CF transmembrane conductance regulator)
- CGA (glycoprotein hormones, alpha polypeptide)
- CHD7 (chromodomain helicase DNA binding protein 7)
- CYP19A1 (cytochrome P450 family 19 subfamily A member 1)
- DIO2 (iodothyronine deiodinase 2)
- DUOX1 (dual oxidase 1)
- DUOX2 (dual oxidase 2)
- DUOXA1 (dual oxidase maturation factor 1)
- DUOXA2 (dual oxidase maturation factor 2)
- ECD (ecdysoneless cell cycle regulator)
- EED (embryonic ectoderm development)
- EGR1 (early growth response 1)
- EPHA5 (EPH receptor A5)
- EZH2 (enhancer of zeste 2 polycomb repressive complex 2 subunit)
- FH (fumarate hydratase)
- FOS (Fos proto-oncogene, AP-1 transcription factor subunit)
- FOXE1 (forkhead box E1)
- G6PD (glucose-6-phosphate dehydrogenase)
- GAL (galanin and GMAP prepropeptide)
- GFAP (glial fibrillary acidic protein)
- GLA (galactosidase alpha)
- GLI1 (GLI family zinc finger 1)
- GLIS2 (GLIS family zinc finger 2)
- GLIS3 (GLIS family zinc finger 3)
- GNAS (GNAS complex locus)
- HESX1 (HESX homeobox 1)
- HHEX (hematopoietically expressed homeobox)
- HLA-A (major histocompatibility complex, class I, A)
- HP (haptoglobin)
- IGFBP3 (insulin like growth factor binding protein 3)
- IGHD (immunoglobulin heavy constant delta)
- IGSF1 (immunoglobulin superfamily member 1)
- INS (insulin)
- IYD (iodotyrosine deiodinase)
- JAG1 (jagged canonical Notch ligand 1)
- KAT6B (lysine acetyltransferase 6B)
- KIT (KIT proto-oncogene, receptor tyrosine kinase)
- KY (kyphoscoliosis peptidase)
- LHX3 (LIM homeobox 3)
- MAF (MAF bZIP transcription factor)
- MARCO (macrophage receptor with collagenous structure)
- MARS1 (methionyl-tRNA synthetase 1)
- MOS (MOS proto-oncogene, serine/threonine kinase)
- NKX2-1 (NK2 homeobox 1)
- NKX2-5 (NK2 homeobox 5)
- NSD1 (nuclear receptor binding SET domain protein 1)
- PAH (phenylalanine hydroxylase)
- PAX2 (paired box 2)
- PAX8 (paired box 8)
- PAX9 (paired box 9)
- PIP (prolactin induced protein)
- PKHD1 (PKHD1 ciliary IPT domain containing fibrocystin/polyductin)
- POLE (DNA polymerase epsilon, catalytic subunit)
- POMC (proopiomelanocortin)
- POR (cytochrome p450 oxidoreductase)
- POU1F1 (POU class 1 homeobox 1)
- PRL (prolactin)
- PROP1 (PROP paired-like homeobox 1)
- PTER (phosphotriesterase related)
- PTH (parathyroid hormone)
- RET (ret proto-oncogene)
- RHO (rhodopsin)
- SALL1 (spalt like transcription factor 1)
- SCD (stearoyl-CoA desaturase)
- SHBG (sex hormone binding globulin)
- SHH (sonic hedgehog signaling molecule)
- SLC16A2 (solute carrier family 16 member 2)
- SLC26A4 (solute carrier family 26 member 4)
- SLC5A5 (solute carrier family 5 member 5)
- SRI (sorcin)
- TAFAZZIN (tafazzin, phospholipid-lysophospholipid transacylase)
- TBX1 (T-box transcription factor 1)
- TG (thyroglobulin)
- THRA (thyroid hormone receptor alpha)
- THRB (thyroid hormone receptor beta)
- TPO (thyroid peroxidase)
- TPST2 (tyrosylprotein sulfotransferase 2)
- TRH (thyrotropin releasing hormone)
- TRHR (thyrotropin releasing hormone receptor)
- TSHB (thyroid stimulating hormone subunit beta)
- TSHR (thyroid stimulating hormone receptor)
- TTF1 (transcription termination factor 1)
- TTF2 (transcription termination factor 2)
- UBR1 (ubiquitin protein ligase E3 component n-recognin 1)
- VWF (von Willebrand factor)
- WFS1 (wolframin ER transmembrane glycoprotein)
